GABARAP
Homo sapiens, Harmonizome dataset Pathway Commons Protein-Protein Interactions

GABA(A) receptor-associated protein. Gamma-aminobutyric acid A receptors [GABA(A) receptors] are ligand-gated chloride channels that mediate inhibitory neurotransmission. This gene encodes GABA(A) receptor-associated protein, which is highly positively charged in its N-terminus and shares sequence similarity with light chain-3 of microtubule-associated proteins 1A and 1B. This protein clusters neurotransmitter receptors by mediating interaction with the cytoskeleton. [provided by RefSeq, Jul 2008] (NCBI Entrez Gene Database, 11337)

Link: http://www.ncbi.nlm.nih.gov/gene/11337
Set type: interacting protein
Association: protein-protein associations from low-throughput or high-throughput protein-protein interaction data
Measurement: association by data aggregation

Genes (920):
EEF1A1, TSR2, SDHB, CSNK2A1, GSTP1, PMS2, SEC23A, DSG4, SELENBP1, GPI, HNRNPH1, PRKAR2A, HADHA, FASN, LSM2, WDR82, ANKFY1, FAU, ACOX1, STK4, ALDOC, SMARCB1, DHX9, ATG10, VAMP8,
ALB, RPS18, RPS2, RPS6, PPA1, PYGL, RCC2, DOCK1, KRT1, RPL18A, QPCT, CLTC, EWSR1, DHX36, NKRF, LGMN, PAICS, GPC4, MAP1LC3B2, THOC6, HSPA4L, RPL26L1, TUBB4A, HDAC5, FLG2,
AHCY, TGM3, IGKV1-5, EEF1B2, POLR1A, GRB2, VIM, MTDH, MCCC2, NUP210, NAP1L4, ILF2, CSNK2A2, SRSF5, CTPS1, TAGLN, PRDX3, KRT85, GABRG3, KRT24, SNRPC, HNRNPD, SEC23B, STIP1, SLC25A3,
ATG7, NUCLEOLIN, NCOA5, CHD4, SMARCC1, ATP5F1B, ECH1, DSP, UBA5, FOXK2, HNRNPC, TRA2A, SLC25A23, CALML5, SRRT, ATP5PO, MPP2, H2AC4, DES, FUS, NDUFS8, YWHAB, LARP1, RPL35A, SYNCRIP,
SRP9, ULK1, MIF, NCOA7, RPS9, CKAP4, HSPA9, ATP1A2, CSTB, PLPP2, TENM3, ZNF768, IL20RA, OPRK1, RPLP2, RTRAF, PLS3, CBR3, XRCC5, EXOSC9, POLR2A, RRS1, PSMD6, MRPS11, NEK9,
MAP1A, TMSB4X, ZER1, CSTA, RBM22, TF, RPL23, HP1BP3, PSMB3, RPF2, EBNA1BP2, PEBP1, BCL2L2-PABPN1, PGAM2, STBD1, C1QBP, EXOSC1, PSMA7, TFCP2, TOP1, HSPB1, TPR, TECR, PRPF6, FNIP1,
MAT2A, SERPINB3, RNASEH1, NUDT16L1, FLCN, RPL38, RPLP1, VTN, IQSEC1, RASSF1, DNAJB1, KBTBD6, IGF2BP3, NAP1L1, RCBTB1, RPL10A, AZGP1, PEF1, PPIA, SERPINH1, RPL22, POFUT2, TTBK2, PSMC4, H2BC21,
S100A16, NACA, POF1B, PSMB5, ERCC4, GYS1, ELAVL1, HSPA1B, ATP1A1, RPS23, ERCC1, RPS19, KRT10, SLX4, FBL, HSPA6, MAP1LC3A, PLOD1, GTPBP4, MAP7D1, AIFM1, MAP1S, CLIC1, IGF2BP1, PDIA3,
MATR3, DDX21, ACADM, TIMM17B, TXN2, KRT17, AGL, DVL2, EPDR1, WDR77, ACTG2, RPS24, PHB1, KRT14, RPL10L, RPL36, SPTBN1, TARDBP, ATP5F1C, RPS25, EZR, RDX, TUBA1C, GABRG1, CAT,
UQCRC2, HSP90AB1, DHX57, ACO2, S100A9, DNAJC7, TMC1, IMPDH2, CNN3, PHB2, NCF4, SLX1B, RAB39A, SF3B4, RPN1, RPL13A, VPS51, KRT6A, MYH9, RPL5, PLK1, ATG4A, CCT5, DLD, STRBP,
YWHAQ, DHX8, KARS1, TIA1, TFG, KRT9, MAP4, HAT1, KYAT3, HACD3, SAFB2, RFC1, GYG1, DSC2, CTSD, RPS7, UNC80, CUL3, HSD17B3, HSD17B4, SRSF9, ATG4B, SFN, ACER3, SRSF7,
ANXA2, NPM1, U2AF2, SRSF3, RUVBL2, MCM3, NBR1, TRIM21, GYS2, NT5C3B, COPS7A, SEC24C, NME1, NDFIP2, RNMT, GAR1, SRPK2, TSR1, RBBP4, PRRC2C, KRT2, ZCCHC8, FNBP1, ATP6V1G2, MYCBP2,
SMC1A, FCGBP, IPO5, MYC, SNRPD2, SYNE2, HSPH1, GARS1, DKC1, GEMIN4, MRPS22, COA6, EXOSC2, CAPZB, PPP2R2B, TUBB3, SAMHD1, EIF2AK2, RAD23B, SF3B3, ARG1, ABCC3, WBP2, KHSRP, GUCY2F,
PCBP2, HNRNPA2B1, WDR62, PI4K2A, WDFY3, HNRNPDL, HSPA1L, KBTBD7, PLOD3, PSME3, PTPRH, PIP, HSPA8, TMEM160, PACS1, DHX30, RPS3, DDX27, DENND3, ALDH9A1, RBM3, RPL13, DMPK, RCN2, RPL7L1,
ATP5MG, RPL24, TPRG1L, XRCC6, LMNA, EEF2, PRKCI, CSNK2B, U2SURP, HNRNPL, MYBBP1A, NOP2, NIPSNAP2, DOCK7, CSRP2, CAPN5, RAB15, EXOSC3, KRT71, YTHDC2, EIF5A, TRIM45, ZNF638, PTBP1, RPL18,
MAX, PABPN1, TXN, NDRG1, HSDL2, VSIG8, TUBB4B, KATNB1, RAB7A, CTSA, GTF3C3, LUC7L2, ACAT1, PAIP2, H2BC13, BCKDHA, PIK3CG, CALM1, ERH, CCT4, ARAF, EEF1A2, ACACA, RTCB, EPPK1,
PKP1, PARVA, PHGDH, MAP2K6, BAG4, GNL3, AGO3, TLE5, ZC3HAV1L, RBM15, ATG16L2, RANBP6, PABPC1, RAB11FIP5, COPB1, SF3A1, KRT35, SNRNP70, RPL7, SPTAN1, FLNC, FOXK1, AGO1, RSL1D1, ACTG1,
CHTOP, EPRS1, ALYREF, PRPF39, SLC25A5, BRIX1, DHX15, PDCD6IP, AAK1, DUT, RPS8, HNRNPUL2, RASSF3, SRSF2, SRSF1, NUP214, SFPQ, HADHB, PPP2R1A, FTSJ3, TRAP1, MAP1LC3B, FLNB, TUBB2A, PPP3CB,
NUDT21, SEC61A1, U2AF1, CALR, NEDD4, TBC1D15, PCM1, SSB, SUPT16H, RPL23A, STAP2, YBX3, ACTN1, PSMA5, CDC5L, RB1CC1, RPS15A, HNRNPUL1, SSR4, ILF3, MARS1, LIN7A, GART, SLK, NUDT1,
RPL4, KHDRBS1, AMPD1, CYP4Z2P, PRDX1, DDB1, NOM1, PSMB1, SRSF10, RPS10, F7, PCBD1, DDX3X, TRIM28, TRIM23, YWHAE, PSMA6, BEND5, TTN, RBMX, APRT, SRSF4, KRT16, PSMB2, HSPA4,
PAGR1, C18orf32, RPS17, DDX5, FBXW4, NIPSNAP1, MUC2, RNPS1, RNF123, TUBA3C, PRKAA1, NIP7, RBM4B, IGF2BP2, HSPE1, PCMT1, MYH11, LRRC15, DGAT2L7P, DCD, PRKCZ, TCP1, GABARAPL2, KRT78, RPL19,
RBM28, TEX10, CANX, PLEC, RAE1, RANBP2, CUTA, SRRM2, GEMIN6, RPL14, FYCO1, NCBP1, WDR5, HUWE1, RPL7A, LACRT, RPL3, SERPINB4, IGHM, MCM5, TOE1, TUBB1, FTO, SNRPB, RPL30,
GABARAPL1, MYL6, HNRNPH3, IRGQ, LTV1, RPLP0, CPSF6, JUP, SDHA, KLHL12, RPS16, RAB1A, SLX4IP, LLGL1, NOC3L, HPRT1, DOK7, SLIRP, HNRNPR, MTHFD1, IQCB1, BUB3, HLA-B, C8orf33, KCNH2,
TUBA4A, DAZAP1, ELP6, PSMD11, RPL31, RPS20, YBX1, PGK1, MOV10, FKBP4, H1-0, PCBP1, ARID1B, KRT82, PFN2, DYNC1LI1, SSBP1, SNRPA, FBXO32, RUVBL1, CBS, HSPA5, GFAP, XRN2, UBE2L3,
KRT76, TMED10, G3BP1, SNRPF, TUFM, KRT3, RPS11, RPL37A, TBC1D25, SRSF11, DSG1, SF3B1, H4C6, RRP1, STK3, MPC1, GMPS, DAP3, PDXK, LYAR, PTP4A2, PSMA3, H2AZ2, TAF15, PABPC4,
PSMA2, MDH2, RPL34, HYOU1, SLC25A6, ANXA7, CCT6A, MTPN, IRS4, TRIM41, GRWD1, CIRBP, ATG5, GABRG2, EEF1G, ACTB, TAX1BP1, PRKAR1A, P4HB, FKBP10, USP11, RPL12, ASS1, PKM, DDX24,
RAN, HNRNPK, RFC4, HSP90AA2P, CPSF1, ANK2, CRKL, CIZ1, SLC25A13, HNRNPA0, SEC24B, HNRNPCL1, PRDX4, RBM14, UBC, IGHG2, IARS1, CCT8, PRDX2, DYNC1H1, FAM91A1, RBMXL2, PCNA, HNRNPA3, ALDH2,
ATG13, SNRNP200, KRT33B, LANCL1, POLR2E, SRPX, NUP88, ATG3, MTREX, TNRC6B, S100A11, PDHB, CFL1, YAE1, F8, HSPA7, CCT3, BNIP3L, SNRPG, ATP5F1A, TBC1D2B, GLA, RPS5, HSP90AB2P, BCAS2,
MSH6, LGALS7B, OPTN, NXF1, SMARCA4, MAP1B, ATG2A, TGM1, DPF2, TUT4, RPL8, AGO2, HSP90AA1, ACTA2, YWHAZ, YLPM1, SRPK1, PSPC1, SQSTM1, PRDX6, MTHFD1L, TAGLN2, WDR45B, HNRNPH2, HNRNPF,
PSMC3, ZC3H4, EIF2A, CDK4, CARM1, PRMT5, NIF3L1, PUF60, WDR11, NONO, SET, KRT31, DARS1, PDIA6, LGALS4, RABGAP1, SERPINB13, RNF20, CAB39L, PURA, ALDH1B1, GTF2I, AHNAK, MYO1B, DNAAF4,
LETM2, RBBP6, GPC6, RFC2, PFN1, GSN, GPHN, EXOC3, SNRNP27, ZNF326, ULK2, PRPF38B, LGALS3BP, PRKDC, KRT4, TECPR1, HSPD1, CCT7, TIMM50, ATG16L1, TECPR2, FLNA, PRKAG1, PIK3C3, KRT13,
SRP14, MLH1, EXOSC4, NSMAF, KRT5, KRT27, PWP1, PTGDS, RBM15B, PGS1, EIF6, KPNA2, SMARCC2, ABHD16A, NSF, HNRNPAB, ANXA6, RASSF5, SNRPD1, RPL11, SERPINF1, OAT, CUL1, ACTBL2, DNAJA1,
LRRC47, RPS13, ENO2, RO60, DDOST, SNRPD3, TSLIG3A, TFRC, S100A8, EXOSC10, GRSF1, RRBP1, RPTN, GMPPA, RPL21, CTSB, AGR2, RBM12B, MUS81, UBA52, RAPGEFL1, HSP90B1, LDHA, MAPK15, PKP4,
MAP1LC3C, NFKB1, HNRNPA1, CDSN, PPP2CA, KRT84, KRT6B, PRPF19, VDAC2, EME1, ZNF510, DNAJC10, NEK1, AHSA1, CAD, EIF5A2, H1-2, ALDOA, PSMA4, PLRG1, RPL27, GAPDH, SAFB, SERBP1, KRT75,
TEFM, MTAP, EFTUD2, CYP2C8, DLST, ATG12, RPS4X, HNRNPU, PRH2, DDX47, TPI1, DDX1, HNRNPM, MRPS14, DDX20, YTHDF2, RAB3GAP2, RFC5, AAMP, HSD17B10, CLTCL1, KEAP1, ENO1, CLINT1, NUP42,
PARP12, ANXA1, G3BP2, TUBB, APOBEC3B, IGKC, RBM34, MYBPC2, H1-10, KRT6C, DLAT, CCT2, RPL15, PRPH, GM2A, KRT80, RAB33B, RPL6, RPL10, GMDS, PSMA1, RPL28, VPS28, CKB, SMN2,
SERPINB2, SNRPE, PPP1CC, COXFA4, PRMT1, TIAL1, STRAP, ANXA4, ALDH3A2, EIF4A1, IQGAP2, RPS14, DOK1, ARF1, COPA, KRT77, RBM39, SEC24A, PDCD6, DDX17
